Organism: Drosophila melanogaster
Source: Gene Ontology annotations
Aspect: molecular function
Evidence codes: IMP mutant phenotype

Genes annotated directly (2):
- bw (brown): enables, IMP PMID:117796
- w (white): enables, IMP PMID:117796

GO term: guanine transmembrane transporter activity
Enables the transfer of guanine, 2-amino-6-hydroxypurine, from one side of a membrane to the other.
Identifier: GO:0015208
Parent terms: is a purine nucleobase transmembrane transporter activity
Child terms with annotated genes: ABC-type guanine transporter activity (2)
